r2 part of median raphe nucleus
Mus musculus (genes given as human orthologs), Harmonizome dataset Allen Brain Atlas Adult Mouse Brain Tissue Gene Expression Profiles

Set type: tissue
Association: gene-tissue associations by differential expression of gene across tissues
Measurement: gene expression by in situ hybridization

High expression (648):
RNF152, TRIM59, SPTLC3, TUFM, PCMTD1, ST3GAL3, OR13C8, BCKDHB, PEX14, NAPB, AP2M1, FAM8A1, PRSS56, PGGHG, SEC24A, MNS1, RAB30, MED21, AKAP8, ENPP5, CAPNS1, BBS5, NDUFB9, IL1RAPL2, TMEM127,
NSRP1, MRPL35, FGD5, KLHDC3, GMPS, FAM163A, SLC22A3, COPG1, COG5, ITSN1, CISH, CHAF1A, OPTN, LYNX1, INSL6, ATP6V1A, TRAPPC3, PLXNB3, PAQR4, MSANTD4, RPL37, ZNF454, DNAJC5G, OSBPL5, ZNF112,
MAPK13, MYOM3, PPP1R16A, ZSCAN10, PPM1A, AMBN, PAFAH1B1, PFKFB2, ELMO1, DDIAS, MCRIP1, USP39, CARMIL2, FCF1, CORIN, MPDU1, NSUN4, TFE3, RAD51AP1, ZRANB1, ADD2, BDP1, ATP5F1C, TUBGCP6, CCNE1,
IER3IP1, UQCC6, HR, AGMAT, ACRBP, OPA1, HSPA9, FIS1, GALNTL5, EMC6, GARS1, KRTCAP2, CDH23, GLB1L, RMI1, AURKA, ERMP1, MSTO1, ALMS1, BRMS1L, TRMT112, ZNF398, VPS29, GLDN, VSNL1,
HOXA4, UQCRC1, TSSK4, SLC17A8, USP48, RUSC2, CD72, TBC1D8B, ANKRD24, WDR75, APOBR, WDTC1, ZNF384, SPP1, CCDC124, KLB, MPHOSPH8, ASB1, NR1H4, BAP1, VAPA, ITGB5, PSMD5, GLRB, SRGAP3,
SYNJ1, EEF1D, RAB5A, CSGALNACT2, VPS18, NRIP2, GLS, VDAC1, TM2D3, SH2D1A, WEE1, DDX3X, NECAP1, SRBD1, CPXM1, THG1L, ODF4, TESPA1, EPCAM, SF3B2, UGGT1, SDHAF3, MINDY1, SPAST, MEIOC,
HSPA4L, PHB2, VPS37A, CCDC32, TMEM260, ZSWIM7, PCDHAC1, CHCHD2, AGAP1, TATDN3, CNTNAP1, MRAP2, UBE2J1, PPM1N, OR6K2, CHRAC1, SMAD5, TSN, IQCJ, ZNF628, SLC36A4, NDUFAF5, AP2A1, SERPINB8, SNRPN,
AASDHPPT, UBL3, TPH2, RORC, CXCL12, NEK9, SMS, SLC39A7, CNBD2, FAM78B, GUK1, TMEM135, SPTSSB, ALDH3B1, CDYL2, TTC38, PDGFRL, ACAD11, PHYKPL, BCAT1, PDCD6, NDOR1, FGFR1, NARS1, ATP6V1B2,
OR2T8, DPYSL2, DIP2C, SNRPD2, FBXL17, YWHAZ, SPSB1, TPMT, CCNH, DDX47, ATP6V0A1, OXSR1, PDLIM2, HAPSTR1, RNF222, CDR2L, CCNJ, UBAP1, MYO3B, ARTN, PRRX1, IRX1, SPCS1, XTBD1, DCC,
PHF7, AAMDC, SOWAHB, USO1, A1BG, REG1A, PSMA5, CHRNA5, SLC2A6, CLCA2, COPA, RASGRF1, TTC9, FAM124B, INTS12, TMEM165, DGLUCY, GTF2A1L, CAPZA1, ATP5MC1, SLC35G2, CSNK1D, BCAS3, DCP1B, SYNCRIP,
ZNF513, SLC6A4, PNPO, CYTIP, MUS81, CA13, ALDH1A3, CD99L2, LAMTOR3, PEBP1, MTF2, CA3, SCG3, CLEC4D, MAPK8IP2, SEPTIN3, TBCD, ACKR4, MPC2, ELF2, RTL6, POLR3A, XDH, PIK3R4, GLCCI1,
ETFB, AMD1, ZDHHC5, NAPSA, SRXN1, AKR7A2, LRRC49, SUPT16H, PRKD3, GPR137, AZGP1, NYAP1, BECN1, MAP1LC3B, MRGPRF, ORAI1, OR52H1, IPO4, ADAMTS2, KIF5B, CERT1, CHRNE, SNAP25, NEU2, PDE7A,
CDIPT, ADRM1, PPP1R3A, ZNF410, BLMH, GPALPP1, AMIGO3, PLEK2, B3GAT3, BRCA2, ZDHHC21, SLC12A3, MED19, SLCO3A1, LTN1, USP35, CTBP1, NANOG, FNDC8, CLOCK, PGM3, PTPRS, ZCCHC17, SDCBP, RB1CC1,
ZNF397, APBB3, OTOR, TBXAS1, USP20, NDUFS1, ZNF665, TUBGCP3, CHCHD3, CUL4A, INTS1, SCAND1, HPF1, DPP8, POLK, ZSCAN30, F2RL2, PALM2AKAP2, NUDT15, CHMP2A, SIPA1L2, NSUN6, NDUFA1, NAPG, CHP1,
NCAPH2, COQ4, NDUFA10, YWHAQ, SEMA3E, C18orf32, MTRES1, RGS6, IQCH, PFKM, UFC1, MRPL45, ZNF706, FBXO3, ENTPD2, SPNS2, CYS1, PTGER2, KDM4D, TTC1, ARMC6, FSTL1, COX11, DNAJC15, PTK6,
AKAP11, UBXN11, TRMT10B, GGCT, NRBP1, B3GNT8, CACNB2, CDAN1, ABCF2, PDE6C, BARD1, DTNB, RABAC1, TYSND1, RABEPK, TIMM23, PPCDC, PKNOX1, SHOC2, TNFRSF10A, MOB2, TBATA, SDF2, PNMA5, SLC25A17,
POP5, CUEDC2, NDFIP1, CYCS, SLC5A1, ABRA, GJB3, SACK1H, VPS26C, PPP1R3D, AGPAT3, SHARPIN, PRKN, MBD3L1, MPND, PEG3, MRPS31, EMD, NTF4, MAP6, CCDC71L, FNDC10, SPG7, ANXA7, DDT,
GTPBP3, FEZ2, C1orf50, TRIM56, GSTM1, TUBB3, SERPINA5, TOR1AIP2, AMZ1, PAWR, TRIM36, COL12A1, CS, LMF1, C3orf52, PPP2R2B, RELA, TMEM147, GPT2, PHF20, PATJ, KIFAP3, MARCHF2, DEPTOR, TRAPPC2,
USP49, TMX2, ANKRD52, GRK4, COA3, STARD13, SNAP91, OASL, LEP, ACSM5, KIF26B, OR1L8, EDEM2, MOSPD3, HSD17B7, DPYSL4, MAPK9, LEPROTL1, ZSCAN29, LOC100505767, RNF185, GINS1, BBS4, TENT5D, FIG4,
ESD, PIGM, NAA80, MPHOSPH9, NCKIPSD, MUC6, AMPD3, SLBP, SPAG1, BPIFB1, CCNDBP1, RNF41, ATP6V0A2, SGO1, GLYR1, NBEAL2, NXPE3, TONSL, RAC2, DPH7, BLOC1S5, COX14, DGUOK, PCNP, EXOC1,
MAGEB5, MECR, MAN1B1, HGSNAT, NIPA1, PLB1, CRYBA2, TMEM87B, PDCD1LG2, GRHL2, PDE8A, TADA2B, IL11RA, TMEM87A, SLC16A12, SLC45A1, ISCA2, UFD1, INA, LRRC66, CD81, SYT9, APBA1, ADORA1, AP3S2,
FGFR4, TAS2R42, PEX5, DAND5, TRAPPC5, RALGAPA1, LDHD, WDR74, MTPAP, RAMAC, SLC26A1, APEH, IPO9, SLC25A3, PLD1, CIAPIN1, GDAP2, C14orf119, ACRV1, HAUS6, SPAG4, OSBPL6, HNRNPF, HECW1, CLTC,
PCBP3, YARS1, MSGN1, ERMAP, MRPS22, USE1, AP3B2, HMGA1, RUNX1, BCL2L1, DNASE1, SNAP47, RAB11A, CBX3, NOX3, ZHX3, CREBZF, PER3, TINF2, DUS2, HAPLN1, SPATA7, SAYSD1, ANKRD35, CHAF1B,
COQ7, PDHA1, STMN2, CNNM3, BBS1, KPLCE, STARD4, ROPN1L, STXBP1, FGGY, EIF3K, PPY, MLLT11, RARA, SH3BGRL, STK39, VSTM4, OR4Q3, PARG, RBM11, SENP5, PSMG1, GTF3C1, PCDHA2, ADAMTS12,
PLAC8, COA4, NDRG3, PDRG1, SAV1, AIP, DHX29, KLHDC8A, AGAP3, BACE1, C9orf72, LRP11, SAE1, ZNF691, TTC3, RASSF1, SYDE2, LRSAM1, ENTPD8, LMOD3, RPS8, MLANA, MICALL2, RASSF4, PLAAT5,
OR52B2, KIF1A, XBP1, KCNQ2, ATP5PB, DNAJC25, TMEM192, LTAP1, SYCP3, AP5B1, CIAO1, MYO1A, SOX5, PSMD14, PRMT3, YIF1B, NDUFB5, EXOC5, EIF4EBP3, TMEM184B, ZBTB14, RBBP5, GPHA2

Low expression (528):
ENAM, DNAH5, SYCP2, HPD, TTC24, EYA2, CCDC73, CAPG, IFT57, ATL2, TRIM45, TNFRSF1A, KCTD13, EPPIN-WFDC6, CCDC60, CEP57, IL23A, OR52J3, SCUBE2, TROAP, TRAM1, DGKI, LCP2, CPA2, MYBPC1,
DNAAF19, TTC16, CPED1, CHRNA9, SLC16A7, CACNG3, POLR1F, INSM1, ITPRIPL1, USP15, ATXN7, GNRH1, FRAT2, CEBPE, KCNK4, CALB1, MSTN, DCBLD1, HEY2, SH3TC2, PCDHGA6, B3GNT2, OR5AR1, SERPINB9, ACR,
FOXO1, ADAM21, CKMT2, NPM3, SPATA2L, GUF1, MSN, SMO, KCNIP1, IL5, DOT1L, PCK2, MMP10, THBS1, TEX46, CFAP45, CFAP90, ADGRE1, EXOC3L4, SLC24A5, CCDC12, ZNF335, MINDY4, CCDC148, IL1RAP,
TTC36, LTBR, ZDHHC18, TCTN2, CSTPP1, DUSP28, DNAJC28, GSAP, TMEM212, GRXCR1, MIER2, WWC2, ING4, HOXD3, ICAM5, ZMYND10, BTBD9, CPPED1, CD84, VWA3B, CA12, NAT14, RASL10A, ZNF638, ST8SIA2,
CRB2, ATP4B, ZCWPW1, ZNF777, GLCE, SLC35D3, ERP27, TRAPPC6A, DBX2, SHROOM4, LPAR4, PRKCG, PTPRK, SEC14L2, LIMA1, ASGR2, EPC2, PCGF2, HNRNPA2B1, TNFRSF18, DDX54, SLCO2B1, SSC4D, NFATC4, ZNF48,
F11R, SIRPA, PCDHGA5, MAD2L2, ORC1, PSMD8, MBD3, IL17RD, ORMDL2, FRMD6, NCF2, SHBG, USP27X, CNKSR1, UNC13C, QRFP, SULT1B1, FYRD1, MMP20, MMD, KCNG1, SIX6, SPATA46, A4GNT, DHX32,
GPR143, ARF4, TBX19, PCDHGA12, ARHGAP33, FAM90A1, TICAM1, DDX46, MAP10, INF2, MORN5, HOXB9, GKN1, TIMM13, KRTDAP, ZC3H3, RFC2, TP63, GPAT2, SPIN4, IL7, PXDN, SOST, DLC1, FBXO22,
PHRF1, SATB2, IL17RE, GNL1, NUP62, NFE2, R3HDM4, THEM5, RRP9, TMEM253, FGF9, PHEX, MFAP4, TMEM86A, PDAP1, CASP3, ADAM10, DHRS7B, MRC2, TBX6, FBXO48, GPR63, WNK4, CHODL, PHF21A,
SLC30A2, TARDBP, CNPPD1, SLC35G6, TMEM42, TTPAL, TEK, ROCK1, EXOC3L2, FOXR2, ZBTB37, GKN2, ADGRF5, PRELID2, SIL1, VGLL1, MAP3K5, HOXD4, NMI, HSF1, GDF2, KRT39, DRP2, SEH1L, ESRP1,
CCDC166, PRRG1, CALML5, KLHL6, SIGLEC10, CCR5, TM9SF1, KCNK5, ECE1, FXN, FIRRM, MMP28, TAF1C, MEF2A, PCGF5, RBM22, RNASE11, GJA3, ODAD2, SERPINA6, RBPMS, ZNF710, CCDC181, TMEM116, SORCS2,
TPD52L3, AP4S1, GPN1, NOTCH1, PRDM16, BAG4, KY, PPP6R1, TAGLN2, ECD, PLA2G4D, PLXNB2, LINGO3, ANKRD26, USP30, ITM2C, VCPKMT, OOSP2, DDO, RFX4, SCGB1A1, DPP7, CD36, PTCHD3, TMIE,
LAMC3, NR6A1, CPNE2, C1QTNF2, TSLIG2, CCDC122, RTKN2, MPHOSPH10, KLRG2, FEZF2, CHRNG, RBM34, USP36, CBLL1, CACNA1D, PCDHGA9, IFT172, SP6, FAM120A, IGFBPL1, SHISA5, NR2F1, MCOLN2, ERLIN2, ASTN2,
PIK3R6, FAAP24, RGMB, PLA2G5, DSCC1, ZNF711, MANBAL, AFAP1, MET, PIBF1, SLC31A2, TMEM263, WDR73, ATXN1, PPP1R17, SCAMP2, CCDC33, PRKCH, PTH, LOC152586, PIRT, GPR137C, SPHK2, EDNRB, SPHKAP,
ZNF436, CUEDC1, KLHDC7A, SH2D6, TSLIG3A, SERINC4, LPAR2, RBM46, DZIP1L, FNDC7, WSCD2, CYP2R1, DNMT3L, DUOX1, NUDT19, SAMD8, RAB5B, CACNA1G, GRAP, RPS6KB2, PCDHA13, C15orf40, TMEM37, XPA, CRTC1,
SNRPA1, KIRREL3, SLC46A1, SDHAF2, SCUBE1, SULT6B1, ACSS1, STOML3, LAMA5, SLC39A2, ATF7IP2, IRF2BPL, LRIG3, SSX2IP, TAC1, STAC, RASA3, SLAMF6, RAPGEFL1, C9orf78, XKR4, CNOT8, RARRES1, TSPEAR, CCK,
PRDM6, TEX56P, ARSJ, CNBP, PRKCE, ALG10, TOM1L1, SURF6, HRH3, SF3B1, SERP2, MED17, TM4SF1, OR1D2, ATP6V1G3, CUX2, APBB1IP, PDE11A, IGFBP7, SLC28A1, LSP1, FRMPD2, MYRF, DAB2, EDN3,
SMIM7, PITX3, OPN1SW, G2E3, SF3B5, LRG1, MS4A1, PCDHGB5, RAB8A, NEMP2, RLN3, EMID1, THBD, ACTL7A, TAS2R31, PCDHGB4, KLC3, GRIN2A, PRSS46P, PTGIR, CREB3L4, CD14, COL4A1, FAIM, CCL13,
OAZ1, XCR1, POGK, CAV3, SIX2, VSIG4, ZNF775, ZPBP, CAMK1, POR, IKZF4, ZNF605, GPBP1, GSTO2, SUGP2, WNT9A, JPT2, SFPQ, CHDH, SP110, NEB, HDGFL2, RRAGA, WFDC9, TET3,
ATP7A, PMPCA, FXYD5, SLC25A38, MESD, MYDGF, IWS1, UBXN1, PKNOX2, MTX1, ENKUR, CYP8B1, TDRD6, UNC13D, CLEC12B, LRRC8B, CHMP6, PM20D2, CABP5, PRM3, GFER, PLEC, DDX18, AP1S3, CSF2RA,
NNAT, RSPO1, DNAAF9, SAXO2, MAK16, CSPG4, ANKAR, NME4, EGR1, CNTROB, PEX11G, SHC1, PLEKHO2, TTC28, ADAM12, PTPRA, MCOLN3, RPA3, ALPL, LAMB3, ALKBH5, BFSP2, FZD1, RAMP3, PLCH2,
YME1L1, INPP5B, OC90, PNMA3, FRS2, OCA2, GADD45G, HFM1, MRPL38, ZNF616, FAM163B, TGM1, PELP1, DSG3, SMAD2, AJAP1, CCDC154, SF3B3, WBP11, BICDL1, KLF5, PSKH1, RNF146, BSND, MAPRE3,
MYOC, ACKR5, LIPN
